LIX1L
Homo sapiens, miEAA, NPInter mature

microRNAs (12):
- hsa-miR-363-3p
- hsa-miR-320b
- hsa-miR-3173-3p
- hsa-miR-661
- hsa-miR-320a-3p
- hsa-miR-3150a-3p
- hsa-miR-100-5p
- hsa-miR-299-3p
- hsa-miR-503-3p
- hsa-miR-3165
- hsa-miR-4318
- hsa-miR-3175
